SCGB2A2
Homo sapiens, miEAA, miRTarBase mature

microRNAs (13):
hsa-miR-335-5p, hsa-miR-3159, hsa-miR-7113-5p, hsa-miR-3133, hsa-miR-9500, hsa-miR-541-5p, hsa-miR-6753-5p, hsa-miR-4533, hsa-miR-186-5p, hsa-miR-1911-3p, hsa-miR-2681-5p, hsa-miR-4747-5p, hsa-miR-5196-5p
